Organism: Danio rerio
Source: Gene Ontology annotations
Aspect: biological process
Evidence codes: IEA electronic annotation; IMP mutant phenotype

Genes annotated directly (3):
- ankrd11 (ankyrin repeat domain 11): involved in, IEA
- kdm6a (lysine demethylase 6A): acts upstream of or within, IMP PMID:23354975
- phf21ab (PHD finger protein 21Ab): acts upstream of or within, IMP PMID:22770980

Further genes annotated to more specific terms (7):
- crispld2 (cysteine rich secretory protein LCCL domain containing 2)
- grhl3 (grainyhead like transcription factor 3)
- jag1b (jagged canonical Notch ligand 1b)
- notch2 (notch receptor 2)
- pitx2 (paired-like homeodomain 2)
- specc1 (sperm antigen with calponin homology and coiled-coil domains 1)
- specc1la (sperm antigen with calponin homology and coiled-coil domains 1-like a)

GO term: face development
The biological process whose specific outcome is the progression of a face from an initial condition to its mature state. The face is the ventral division of the head.
Identifier: GO:0060324
Parent terms: is a animal gross anatomical part developmental process; part of head development
Child terms with annotated genes: face morphogenesis (7)
